# endopeptidase complex

Organism: Homo sapiens
Source: Gene Ontology annotations
Aspect: cellular component
Evidence codes: IPI physical interaction

A protein complex which is capable of endopeptidase activity.

Genes annotated directly (3):
- CRADD (CARD and death domain containing adaptor protein): part of, IPI PMID:15073321
- PIDD1 (p53-induced death domain protein 1): part of, IPI PMID:15073321
- CASP2 (caspase 2): part of, IPI PMID:15073321

Further genes annotated to more specific terms (111):
ADRM1, C3, CAPN2, CAPNS1, CAPNS2, CASP1, CASP3, CASP6, CASP7, CASP8, CASP9, CFH, CFI, CFLAR, COLEC10, COLEC11, DNAJB2, ESPL1, F10, F11, F12, F2, F3, F5, F7,
F8, F9, FADD, FCN1, FCN2, FCN3, GPAA1, HSPB1, HTRA2, IDE, IMMP1L, IMMP2L, KLKB1, MASP1, MASP2, MBL2, PAAF1, PIGK, PIGS, PIGT, PIGU, PLAU, PLAUR, PMPCA, PMPCB,
PRICKLE1, PROC, PSMA1, PSMA2, PSMA3, PSMA4, PSMA5, PSMA6, PSMA7, PSMA8, PSMB1, PSMB10, PSMB11, PSMB2, PSMB3, PSMB4, PSMB5, PSMB6, PSMB7, PSMB8, PSMB9, PSMC1, PSMC2, PSMC3, PSMC4,
PSMC5, PSMC6, PSMD1, PSMD10, PSMD11, PSMD12, PSMD13, PSMD14, PSMD2, PSMD3, PSMD4, PSMD5, PSMD6, PSMD7, PSMD8, PSMD9, PSME1, PSME2, PSME3, PSME4, PSMF1, PTTG1, SEC11A, SEC11B, SEC11C,
SEM1, SPCS1, SPCS2, SPCS3, THBD, UBQLN4, UBR1, UQCRC1, VCP, ZFAND2A, ZFAND2B

Identifier: GO:1905369
Parent terms: is a peptidase complex
Child terms with annotated genes: proteasome complex (56); caspase complex (17); mitochondrial processing peptidase complex (3); serine-type endopeptidase complex (34); separase-securin complex (2)
